Organism: Homo sapiens
Source: Probes & Drugs

Targets (40):
- APEX1 (apurinic/apyrimidinic endodeoxyribonuclease 1): biochemical pActivity 4.53
- CCNA1 (cyclin A1): biochemical pActivity 6.57
- CCNA2 (cyclin A2): biochemical pActivity 6.57
- CCNB1 (cyclin B1): biochemical pActivity 6.26
- CCNB2 (cyclin B2): biochemical pActivity 6.26
- CCNB3 (cyclin B3): biochemical pActivity 6.26
- CCND1 (cyclin D1): biochemical pActivity 4.5
- CDK1 (cyclin dependent kinase 1): biochemical pActivity 6.26
- CDK2 (cyclin dependent kinase 2): biochemical pActivity 6.57
- CDK4 (cyclin dependent kinase 4): biochemical pActivity 4.5
- CYP1A2 (cytochrome P450 family 1 subfamily A member 2): biochemical pActivity 5.5
- CYP2C19 (cytochrome P450 family 2 subfamily C member 19): biochemical pActivity 5.1
- CYP2C9 (cytochrome P450 family 2 subfamily C member 9): biochemical pActivity 4.5
- CYP2D6 (cytochrome P450 family 2 subfamily D member 6 (gene/pseudogene)): biochemical pActivity 4.5
- CYP3A4 (cytochrome P450 family 3 subfamily A member 4): biochemical pActivity 5.65
- FBXO3 (F-box protein 3): biochemical pActivity 4.8
- FTL (ferritin light chain): biochemical pActivity 5.3
- GMNN (geminin DNA replication inhibitor): biochemical pActivity 5.15
- GSK3A (glycogen synthase kinase 3 alpha): biochemical pActivity 7.3
- GSK3B (glycogen synthase kinase 3 beta): inhibitor; biochemical pActivity 8.05; cellular pActivity 7.47
- HBB (hemoglobin subunit beta): biochemical pActivity 5.0
- HIF1A (hypoxia inducible factor 1 subunit alpha): biochemical pActivity 5.4
- HTT (huntingtin): biochemical pActivity 5.45
- KMT2A (lysine methyltransferase 2A): biochemical pActivity 4.47
- LEF: biochemical pActivity 5.05
- LMNA (lamin A/C): biochemical pActivity 5.03
- MAPK1 (mitogen-activated protein kinase 1): biochemical pActivity 4.4
- MAPT (microtubule associated protein tau): biochemical pActivity 5.15
- MEN1 (menin 1): biochemical pActivity 4.53
- MEX-5: biochemical pActivity 4.67
- NFKB1 (nuclear factor kappa B subunit 1): biochemical pActivity 5.2
- NFO: biochemical pActivity 4.8
- PAX8 (paired box 8): cellular pActivity 5.34
- POLB (DNA polymerase beta): biochemical pActivity 4.4
- POS-1: biochemical pActivity 4.58
- RECQL (RecQ like helicase): biochemical pActivity 4.65
- RORC (RAR related orphan receptor C): biochemical pActivity 4.45
- RPS6KA1 (ribosomal protein S6 kinase A1): biochemical pActivity 7.0
- THPO (thrombopoietin): biochemical pActivity 4.8
- USP2 (ubiquitin specific peptidase 2): biochemical pActivity 4.78

Compound: SB-216763
